Disease: Thyroid Neoplasms
Species: Homo sapiens
Database: Comparative Toxicogenomics Database
Identifier: MESH:D013964

Marker or mechanism genes (43):
- CXCL8 (C-X-C motif chemokine ligand 8): PMID 26037280
- MSH6 (mutS homolog 6): PMID 29616133
- KRAS (KRas proto-oncogene, GTPase): PMID 3078959
- TP53 (tumor protein p53): PMID 16940797
- TCF7L1 (transcription factor 7 like 1): PMID 23811263
- ENPP2 (ectonucleotide pyrophosphatase/phosphodiesterase 2): PMID 26037280
- CTNNB1 (catenin beta 1): PMID 35066776
- CCND1 (cyclin D1): PMID 23811263
- HRAS (HRas proto-oncogene, GTPase): PMID 3078959
- RXRA (retinoid X receptor alpha): PMID 23811263
- TSHR (thyroid stimulating hormone receptor): PMID 8413627, 9062474
- TERT (telomerase reverse transcriptase): PMID 25383969
- EPO (erythropoietin): PMID 16699298
- PDGFA (platelet derived growth factor subunit A): PMID 26037280
- MAPK1 (mitogen-activated protein kinase 1): PMID 34323000
- ABCB6 (ATP binding cassette subfamily B member 6 (LAN blood group)): PMID 35837087
- CSF2 (colony stimulating factor 2): PMID 26037280
- MIR497 (microRNA 497): PMID 35066776
- SLC5A5 (solute carrier family 5 member 5): PMID 16954431, 17045167
- TPM3 (tropomyosin 3): PMID 23811263
- TPR (translocated promoter region, nuclear basket protein): PMID 23811263
- PTGS2 (prostaglandin-endoperoxide synthase 2): PMID 22387750
- TNF (tumor necrosis factor): PMID 26037280
- BRAF (B-Raf proto-oncogene, serine/threonine kinase): PMID 16940797, 19878585, 21185263, 26751190, 30621213
- CCL2 (C-C motif chemokine ligand 2): PMID 26037280
- CXCL10 (C-X-C motif chemokine ligand 10): PMID 26037280
- ZFR (zinc finger RNA binding protein): PMID 34323000
- BRD4 (bromodomain containing 4): PMID 26707881
- HIF1A (hypoxia inducible factor 1 subunit alpha): PMID 19808899
- IL1B (interleukin 1 beta): PMID 26037280
- HNF1B (HNF1 homeobox B): PMID 39887605
- RAP1GAP (RAP1 GTPase activating protein): PMID 22614916
- NCOA4 (nuclear receptor coactivator 4): PMID 23811263
- PAK1 (p21 (RAC1) activated kinase 1): PMID 35066776
- ABCA12 (ATP binding cassette subfamily A member 12): PMID 35837087
- RET (ret proto-oncogene): PMID 16940797
- ABCA8 (ATP binding cassette subfamily A member 8): PMID 35837087
- IL6 (interleukin 6): PMID 26037280
- PRDM2 (PR/SET domain 2): PMID 17103461
- EPOR (erythropoietin receptor): PMID 16699298
- ABCC10 (ATP binding cassette subfamily C member 10): PMID 35837087
- PTGES2 (prostaglandin E synthase 2): PMID 22387750
- ABCB8 (ATP binding cassette subfamily B member 8): PMID 35837087

Therapeutic target genes (5):
- HPGD (15-hydroxyprostaglandin dehydrogenase): PMID 11352223
- PPARG (peroxisome proliferator activated receptor gamma): PMID 15785241
- SLC5A5 (solute carrier family 5 member 5): PMID 16954431, 17045167
- KLF5 (KLF transcription factor 5): PMID 32173973
- IFNA2 (interferon alpha 2): PMID 17909728
